Organism: Homo sapiens
Source: miEAA, NPInter mature

microRNAs (3):
hsa-miR-3167, hsa-miR-7-2-3p, hsa-miR-876-5p

microRNA set: MCTP2
